Isodon rubescens: curated Gene Ontology annotations
Source: UniProt-GOA
Evidence codes: EXP inferred from experiment; IDA direct assay

ent-kaurene metabolic process (biological process, GO:0033331)
- KSL5 (Ent-kaurene synthase 5, chloroplastic): involved in, IDA PMID:28381502
- KSL2 (Kaurene synthase like 2, chloroplastic): involved in, IDA PMID:28381502

miltiradiene biosynthetic process (biological process, GO:1901946)
- KSL6 (Isopimaradiene synthase): involved in, IDA PMID:28381502
- CPS1 (Copalyl diphosphate synthase 1, chloroplastic): involved in, IDA PMID:28381502; involved in, IDA PMID:28445526
- CPS5 (Ent-copalyl diphosphate synthase 5): involved in, IDA PMID:28381502; involved in, IDA PMID:28445526
- CPS2 (Copalyl diphosphate synthase 2, chloroplastic): involved in, IDA PMID:28381502
- KSL3 (Nezukol synthase KSL3): involved in, IDA PMID:28381502; involved in, IDA PMID:28445526
- CYP76AH30 (Ferruginol synthase): involved in, IDA PMID:28381502
- TPS6 (Terpene synthase 6, chloroplastic): involved in, IDA PMID:28445526
- CPS4 (Ent-copalyl diphosphate synthase 4): involved in, IDA PMID:28381502; involved in, IDA PMID:28445526
- KSL1 (Miltiradiene synthase KSL1, chloroplastic): involved in, IDA PMID:28381502; involved in, IDA PMID:28445526
- KSL4 (Ent-atiserene synthase KSL4, chloroplastic): involved in, IDA PMID:28381502

terpenoid biosynthetic process (biological process, GO:0016114)
- KSL6: involved in, IDA PMID:28381502
- KSL5: involved in, IDA PMID:28381502
- CPS1: involved in, IDA PMID:28381502; involved in, IDA PMID:28445526
- CPS5: involved in, IDA PMID:28381502; involved in, IDA PMID:28445526
- CPS2: involved in, IDA PMID:28381502
- KSL3: involved in, IDA PMID:28381502; involved in, IDA PMID:28445526
- CYP76AH30: involved in, IDA PMID:28381502
- KSL2: involved in, IDA PMID:28381502
- TPS6: involved in, IDA PMID:28445526
- CPS4: involved in, IDA PMID:28381502; involved in, IDA PMID:28445526
- KSL1: involved in, IDA PMID:28381502; involved in, IDA PMID:28445526
- KSL4: involved in, IDA PMID:28381502

copalyl diphosphate synthase activity (molecular function, GO:0050559)
- CPS1: enables, IDA PMID:28381502; enables, IDA PMID:28445526
- CPS2: enables, IDA PMID:28381502

ent-copalyl diphosphate synthase activity (molecular function, GO:0009905)
- CPS5: enables, IDA PMID:28381502; enables, IDA PMID:28445526
- CPS4: enables, IDA PMID:28381502; enables, IDA PMID:28445526

ent-kaurene synthase activity (molecular function, GO:0009899)
- KSL5: enables, IDA PMID:28381502

miltiradiene synthase activity (molecular function, GO:0062205)
- KSL3: enables, IDA PMID:28445526; enables, EXP PMID:28381502
- KSL1: enables, IDA PMID:28445526; enables, EXP PMID:28381502
